# hydroperoxy icosatetraenoate isomerase activity

Organism: Canis lupus familiaris
Source: Gene Ontology annotations
Aspect: molecular function
Evidence codes: IBA biological aspect of ancestor; IEA electronic annotation

A hydroperoxy icosatetraenoate = a hydroxy epoxy icosatrienoate.

Genes annotated directly (1):
- ALOXE3 (arachidonate lipoxygenase 3): enables, IBA; IEA

Identifier: GO:0106255
Parent terms: is a intramolecular hydroxytransferase activity
